# thrashing reduced WBPhenotype:0000273

Organism: Caenorhabditis elegans
Source: WormEnrichr library RNAi Phenotypes WormBase 2018
Set type: genes associated with a phenotype

Genes (11):
- unc-73 (CRAL-TRIO domain-containing protein;DH domain-containing protein;Rho guanine nucleotide exchange factor 26;Triple functional domain protein)
- coq-1 (All trans-polyprenyl-diphosphate synthase PDSS1)
- dnj-14 (J domain-containing protein)
- tni-1 (Troponin I 1)
- ketn-1 (Kettin homolog)
- elp-1 (Echinoderm microtubule-associated protein-like elp-1;HELP domain-containing protein)
- abtm-1 (ABC transmembrane type-1 domain-containing protein;Iron-sulfur clusters transporter ABCB7, mitochondrial)
- pat-10 (EF-hand domain-containing protein)
- dhhc-6 (Palmitoyltransferase)
- gcn-2 (Eukaryotic translation initiation factor 2-alpha kinase gcn-2)
- lev-11 (Levamisole resistant protein 11;Tropomyosin;Tropomyosin isoforms a/b/d/f;Tropomyosin isoforms c/e)
